resident macrophage of the medulla
Mus musculus, Alliance of Genome Resources curated wild-type expression

Identifier: EMAPA:31333
Parent terms: part of renal medullary interstitium
Aspect: anatomical structure

Genes expressed here (1):
- Lilrb4a (leukocyte immunoglobulin-like receptor, subfamily B, member 4A): (TS23, RNA in situ)
